# embryonic heart tube development (GO:0035050)

Organism: Danio rerio
Source: FishEnrichr library GO Biological Process 2018
Set type: genes annotated to a Gene Ontology biological process

Genes (51):
prkci lft1 eif3ba eya4 dzip1 ccdc40 chrd gata4 has2 tal1 tbx2a fn1a pdlim7 supt6h nkx2 mef2cb dnaaf1 bmpr1aa rdh1 nkd1 tbx3a tbx2b noto furina tbx16
fgf8a foxh1 tbx5a apela atp1a1a apc sema3d cacnb2a myh7 spns2 tbx20 sox32 pkd2 s1pr2 fgf24 kdrl tbxta ndr2 ogg1 dharma acta1b dnaaf11 acvr1l spaw pard6gb
pals1a
